Gene list: PMC4636226-pone.0141171.s004.xls-Genes Down mRNA-Unnamed 27
Species: Homo sapiens
Database: Enrichr library Rummagene signatures
Study: PMC4636226
Set type: gene sets mined from supplementary tables of open-access papers
Resource: https://rummagene.com/

Labelled down (190):
ABI3, ADA, ANXA2, ANXA2P2, ANXA4, ANXA5, AOAH, AP2A1, ARRB1, ASAH1, BST2, CALHM6, CASP1, CD300A, CD38, CD68, CD74, CDKN1C, CFD, CFP, CHST2, CLIC3, CMC1, COG4, COTL1,
CPQ, CSF1R, CST3, CST7, CTSB, CTSC, CTSS, CTSW, CTSZ, CUX1, CX3CR1, CXCR3, DHFR, DHFR2, EFHD2, EIF2AK2, EPSTI1, FAM110A, FBXO6, FCER1A, FCER1G, FCGR3A, FCGR3B, FCN1, FCN2,
FCRL6, FGL2, FGR, GALNT10, GBP1, GBP2, GBP3, GLIPR1, GNS, GSTM1, GSTM5, GZMA, GZMB, GZMH, GZMK, HCK, HELZ2, HLA-DQB1, HLA-DQB2, HLA-DRB1, HLA-DRB3, HLA-DRB4, HLA-DRB5, HMOX1, HOPX,
IDH2, IFI27, IFI27L1, IFI27L2, IFI30, IFI35, IFIT1, IFIT1B, IFIT3, IFITM2, IFITM3, IGLL1, IGLL5, IL2RB, IRF7, ISG15, ITGAM, ITGB1, ITM2C, JCHAIN, JPT1, KIAA0930, KLRD1, KRT1, LAG3,
LAMP3, LAP3, LGALS1, LGALS9, LGALS9B, LGALS9C, LMNB1, LY6E, LYN, MAN1A1, MAP3K8, MCM4, MCM5, METRNL, MNDA, MRPS18C, MS4A7, MT1X, MT2A, MX1, MX2, MYD88, MYO1F, MZB1, NAGK,
NKG7, NQO2, OAS1, OAS2, OAS3, OASL, PARP9, PARVB, PATL2, PDXK, PGAP6, PIK3AP1, PLPBP, PLSCR1, PRF1, PRR5L, PRSS23, PSAP, PSME2, PTTG1, PTTG2, PTTG3P, PYCARD, PYHIN1, QTMAN,
REEP5, RHOC, RNPEP, RRAS, RRM1, RRM2, RSAD2, S100A11, S100A4, SAT1, SERPINA1, SIDT2, SLAMF7, SLC16A3, SPATS2L, SPI1, SPON2, STAT1, STX11, TAPBPL, TCL1A, TESC, TGFBR3, TIMP1, TNFRSF1B,
TNFSF10, TREX1, TTC38, TUBA1B, TXNDC5, TXNRD2, TYMP, TYROBP, UBE2L6, UCP2, UNC93B1, VASP, WARS1, XAF1, ZNRD2
